# mmu-let-7i-5p

Organism: Mus musculus
Source: RegNetwork

Targets (959):
1600012H06Rik, 4930480E11Rik, 5031439G07Rik, 5430421N21Rik, 9930012K11Rik, Aak1, Abcb9, Abcc1, Abcc10, Abcc5, Abcg1, Abhd17c, Abl2, Abtb2, Acer2, Acot11, Acta1, Actl6a, Actr2, Acvr1b, Acvr1c, Acvr2a, Adamts12, Adamts15, Adamts5,
Adamts8, Adh4, Adipor2, Adrb1, Adrb2, Adrb3, Aen, Agap1, Ago1, Ago4, Ahctf1, AI464131, AI597468, AI846148, Akap6, Aldh6a1, Amer3, Ammecr1l, Amot, Angptl2, Ankfy1, Ankrd49, Ankrd52, Ap1s1, Ap2s1,
Apba1, Apbb3, App, Aqp4, Araf, Arhgap12, Arhgap20, Arhgap26, Arhgap28, Arhgef15, Arhgef40, Arid1b, Arid3a, Arid3b, Arid3c, Ark2c, Arl4d, Arl5a, Armc8, Arpp19, Arpp21, Arrdc4, Asap1, Asic1, Atg16l1,
Atg4b, Atosb, Atp2a2, Atp2b3, Atp2b4, Atxn1, Atxn1l, Atxn7l3, Atxn7l3b, AU019823, AW549877, B3galt1, B3gat3, B3gnt1, B4galt2, Bach1, Bach2, Bahd1, Banf2, BC003266, BC024659, Bcap29, Bckdk, Bcl2l1, Bcl7a,
Bcl7c, Begain, Best2, Bin3, Bloc1s6, Bpifb6, Bptf, Braf, Brd3, Brwd1, Bsn, Btbd3, Btbd9, Btg2, Bzw1, Bzw2, Cacfd1, Cacna1d, Cacna1e, Cacnb4, Cadm2, Cald1, Calm1, Calu, Cap1,
Cask, Caskin1, Casp3, Cbx2, Cbx5, Ccdc25, Ccdc60, Ccnd1, Ccnd2, Ccnj, Ccny, Ccr7, Cd164, Cd200r1, Cd276, Cdc25a, Cdc34, Cdv3, Cecr2, Cemip2, Cep120, Cep135, Cep164, Cercam, Cga,
Cgnl1, Chd4, Chd9, Chp1, Chrd, Clasp2, Cldn12, Clp1, Cnnm4, Cnot2, Cntrl, Coil, Col14a1, Col15a1, Col1a2, Col24a1, Col27a1, Col4a1, Col4a2, Col4a5, Col5a2, Cpa4, Cpd, Cpeb2, Cpeb3,
Cpm, Cpsf4, Crb3, Crct1, Crem, Crk, Crtac1, Crtam, Crtap, Cry2, Csnk1d, Csnk2a1, Csprs, Csrnp2, Cstf3, Ctdspl2, Ctns, Cyb561d1, Cyp46a1, D630008O14Rik, Dab1, Dagla, Dapk1, Dcaf15, Dcun1d2,
Dcun1d3, Dcx, Ddi2, Ddn, Ddost, Ddx19a, Ddx19b, Defb12, Dema1, Dgka, Dhrs13, Dhx57, Diaph2, Dkk3, Dlc1, Dlgap1, Dlgap4, Dlst, Dmd, Dmp1, Dmrtc2, Dnaja2, Dnajb12, Dnajb9, Dnajc1,
Dnase1l2, Dnm1, Doc2a, Dock3, Dot1l, Dpf2, Dpp3, Dpp4, Dst, Dtx2, Dtx4, Dusp1, Dusp16, Dusp22, Dusp4, Dusp7, Dusp9, Dyrk1a, Dzip1, E2f2, E2f5, E2f6, Eda, Edem3, Edn1,
Eea1, Eepd1, Efcab5, Efhd2, Egln2, Eif4g1, Eif4g2, Eif5b, Eif6, Elmo2, Elmod1, Elovl4, Elp1, Eml6, Entpd7, Entrep2, Eogt, Epb41l1, Epha4, Epha7, Ercc6, Ergic1, Ero1a, Espl1, Esr2,
Esrrb, Etnk1, Etnk2, Ezh2, Fabp3, Fam120c, Fam135a, Fam184b, Fam43a, Farp1, Fas, Fasl, Fate1, Faxc, Fbxl12, Fbxl14, Fbxo30, Fbxo32, Fgd6, Fgf4, Fgfr3, Fhip2b, Fig4, Fign, Fkbp15,
Fndc3a, Fndc3b, Fnip1, Fnip2, Foxp2, Fras1, Frem2, Frmd4b, Frmd5, Frs2, Gabpa, Gale, Galnt1, Galnt2, Gas7, Gatm, Gcnt4, Gdap2, Gdf6, Gdpd1, Gga3, Ghr, Gipc1, Gk, Glipr1l2,
Gm10128, Gm11992, Gm904, Gnal, Gng5, Gnptab, Gns, Golga7, Golt1b, Gpat4, Gpatch2, Gpatch3, Gpcpd1, Gpr137, Gpr137b, Gpr156, Gpr157, Gpr45, Gprc5c, Greb1, Greb1l, Grid2ip, Grik2, Grin2b, Grpel2,
Gspt1, Gtf2i, Gxylt1, Habp4, Hand1, Hap1, Has2, Hdgfl3, Hdlbp, Hectd2, Hecw1, Hic1, Hic2, Hif1an, Hif3a, Hk2, Hlf, Hmga1, Hmga1b, Hmga2, Hook1, Hoxa1, Hoxb6, Hoxc9, Hoxd1,
Hoxd13, Hrnr, Hsd3b2, Hspb2, Htr4, Iars1, Idh2, Idnk, Igdcc3, Igdcc4, Igf1, Igf1r, Igf2bp1, Igf2bp2, Igf2bp3, Iglon5, Igsf1, Igsf9, Ikbke, Ikzf2, Il10, Il12a, Il13, Il1a, Il36rn,
Il6, Impg2, Ino80d, Inpp5a, Insr, Ints2, Ints6l, Iqcb1, Iqgap2, Itgb3, Katnbl1, Kcnc1, Kcnc2, Kcnc3, Kcnc4, Kcnk18, Kctd17, Kctd21, Kdm3a, Khsrp, Kif1b, Kif21b, Kif23, Kif2a, Kif2b,
Klf14, Klf8, Klhdc8b, Klhl13, Klhl23, Klhl24, Klhl31, Klhl6, Klhl9, Klk10, Klkb1, Klrc2, Kmt2b, Kmt2e, Kndc1, Kremen1, Krt16, Lalba, Lbh, Lbr, Lcor, Lcorl, Leprotl1, Letmd1, Lgals1,
Lgr4, Lhx9, Limd1, Limd2, Limk2, Lin28a, Lin28b, Lingo1, Lingo2, Liph, Lmx1a, Lonrf3, Loricrin, Loxl3, Lpgat1, Lratd2, Lrfn4, Lrig1, Lrig2, Lrig3, Lrrc20, Lrrc58, Lrriq3, Lsm11, Ltn1,
Luc7l3, Macf1, Mad2l2, Map3k1, Map3k3, Map4k3, Map4k4, Mapk6, Mapk9, Marchf9, Marveld2, Masp1, Matcap1, Mbtd1, Mbtps2, Mdfi, Mea1, Mecp2, Med8, Medag, Meis3, Mex3a, Mga, Mgat4a, Mgll,
Mief1, Mif4gd, Mindy2, Mll2, Mllt10, Mmp11, Mnt, Mob4, Ms4a13, Ms4a8a, Msi2, Msr1, Mtpn, Mxd1, Myc, Mycbp, Mycl, Mycn, Myo1f, Myocd, Myrip, Naa30, Nap1l1, Napepld, Nat8l,
Ncdn, Nceh1, Ncoa3, Ndrg2, Ndst1, Ndst2, Ndst3, Nedd4l, Nefm, Nek3, Nemp1, Neo1, Nfatc3, Nfxl1, Ngf, Nid2, Nipal1, Nipal4, Nkap, Nkd1, Nkiras2, Nlk, Nme4, Nme6, Nod2,
Nol4l, Nova1, Npepl1, Nphp3, Nr6a1, Nrarp, Nras, Nrbp1, Nrk, Nrtn, Nsmce2, Ntn1, Numbl, Nxt2, Odz2, Olr1, Onecut1, Onecut2, Onecut3, Oprm1, Osmr, Otof, Oxa1l, P4ha2, Pak1,
Pald1, Palm3, Panx2, Pappa, Pard6b, Pax3, Pbx1, Pbx2, Pbx3, Pcdh19, Pcdh20, Pcx, Pcyt1b, Pdgfb, Pdpk1, Peg10, Penk, Pgm2l1, Pgrmc1, Phf8, Phtf1, Piga, Pik3ip1, Pitpnm3, Pla2g15,
Plagl2, Plcb2, Pld3, Pld5, Plekha4, Plekhg6, Plekhh1, Plekho1, Plpp5, Plpp6, Plxna4, Plxnc1, Plxnd1, Pnkd, Poglut1, Pogz, Poli, Polr3d, Ppargc1a, Ppargc1b, Ppm1f, Ppme1, Ppp1r16b, Ppp2r1b, Ppp2r2a,
Ppt2, Pptc7, Prdm1, Prdm2, Prkcb, Prkcq, Prlr, Prmt2ip, Prpf38b, Prps1, Prr14l, Prrg3, Prrx1, Prss22, Prtg, Psd3, Psmd2, Psors1c2, Pth, Ptprd, Ptpru, Pxdn, Pygo2, Qars1, Rab11fip1,
Rab11fip4, Rab15, Rab40c, Rab5b, Rab6b, Rab8b, Rabl3, Ralb, Rasgrp1, Rasl10b, Rb1, Rbbp7, Rbfox1, Rbfox2, Rbm38, Rbpj, Rc3h1, Rcn1, Rdh10, Rdx, Reep1, Rell2, Rfx5, Rfx6, Rgs16,
Rgs8, Rgs9bp, Rictor, Ring1, Riok3, Rnf170, Rnf20, Rnf38, Rnf44, Rnf5, Rnf7, Ro60, Rorc, Rpusd3, Rragd, Rrm2, Rrp12, Rspo2, Rtca, Rtl3, Rufy3, Runx1t1, Sack1g, Sall3, Sall4,
Samtor, Sbk1, Sbno1, Scd2, Scn11a, Scn5a, Scn8a, Scyl3, Sdk1, Sec14l1, Sec16b, Sec24c, Sema4c, Sema4f, Sema4g, Sema6a, Senp2, Senp5, Serpina3c, Setmar, Sfmbt1, Sh2b3, Shkbp1, Siral2, Sirpa,
Skida1, Skil, Skor1, Slamf6, Slc10a6, Slc10a7, Slc12a9, Slc14a2, Slc16a14, Slc16a9, Slc20a1, Slc22a23, Slc25a18, Slc25a24, Slc25a27, Slc2a12, Slc30a1, Slc30a4, Slc31a1, Slc31a2, Slc35c1, Slc35d2, Slc38a9, Slc4a4, Slc4a7,
Slc4a8, Slc5a6, Slc5a9, Slc60a1, Slc6a1, Slc6a15, Slc6a5, Slc7a14, Slc8a2, Slc8b1, Slco5a1, Slf2, Slitrk5, Smarcad1, Smarcc1, Smim3, Smyd4, Snai3, Snap23, Snx16, Snx30, Soat2, Socs1, Sowaha, Sox13,
Sp8, Spata2, Speg, Sppl2b, Spred3, Spry1, Spryd4, Sptbn2, Sptbn4, Srebf2, Srek1, Srgap3, Ssh1, St6gal1, St8sia1, Stab2, Stard3nl, Stimate, Stk36, Stk40, Stox2, Strbp, Stx17, Stx3, Stxbp5,
Styk1, Sub1, Surf4, Swt1, Syncrip, Syt1, Syt11, Syt7, Tab2, Taf5, Taf9b, Taok1, Tarbp2, Tbkbp1, Tbx5, Tcf3, Tcf4, Tcta, Tead3, Tead4, Tecpr2, Tet2, Tet3, Tex21, Tgds,
Tgfbr1, Tgfbr3, Thbs1, Thoc1, Thoc2, Tia1, Timm17b, Tlnrd1, Tmc2, Tmed5, Tmem107, Tmem121b, Tmem167, Tmem176b, Tmem198b, Tmem231, Tmem41a, Tmem65, Tmod2, Tmpo, Tmprss11f, Tmprss2, Tnfaip3, Tnfaip8l3, Tnfrsf1b,
Tnfrsf25, Tnik, Tob2, Tor1aip2, Tpd52, Tpp1, Trabd, Traf3, Trappc1, Trhde, Trib1, Trib2, Trim3, Trim33, Trim41, Trim67, Trim71, Trmt11, Trp53, Trpc7, Trpm6, Tsc1, Tsc22d2, Tspan18, Tspan2,
Tspan5, Ttc14, Ttll4, Tusc2, Tut4, Txlna, Txlng, Ubn2, Ugcg, Uggt1, Uhrf2, Ulk2, Unc5a, Upk1a, Usp12, Usp21, Usp24, Usp32, Usp38, Usp47, Uspl1, Utrn, Uty, Vash2, Vav3,
Vcf1, Vsnl1, Vstm5, Vta1, Wasl, Wdr37, Wiz, Wnk1, Wnt1, Wnt10b, Wnt9a, Wnt9b, Xirp1, Xk, Xkr8, Xpo7, Xpot, Ylpm1, Yod1, Ythdf3, Zbtb10, Zbtb16, Zbtb26, Zbtb39, Zbtb5,
Zc3h3, Zc3hav1l, Zcchc3, Zdhhc21, Zfhx4, Zfp2, Zfp248, Zfp275, Zfp280b, Zfp282, Zfp300, Zfp322a, Zfp341, Zfp354a, Zfp354b, Zfp362, Zfp384, Zfp385b, Zfp462, Zfp512, Zfp512b, Zfp516, Zfp583, Zfp644, Zfp689,
Zfp697, Zfp710, Zfp740, Zfyve16, Zfyve26, Zmat4, Znrf3, Zscan12, Zswim5
